Compound: phenazopyridine
Species: Homo sapiens
Database: Probes & Drugs

Targets (46):
- ADORA1 (adenosine A1 receptor): biochemical pActivity 4.88
- ADRA1A (adrenoceptor alpha 1A): biochemical pActivity 4.63
- ADRA2B (adrenoceptor alpha 2B): biochemical pActivity 5.5
- ADRA2C (adrenoceptor alpha 2C): biochemical pActivity 5.43
- ALOX15 (arachidonate 15-lipoxygenase): biochemical pActivity 4.4
- CHRM1 (cholinergic receptor muscarinic 1): biochemical pActivity 5.39
- CHRM3 (cholinergic receptor muscarinic 3): biochemical pActivity 5.44
- CYP3A4 (cytochrome P450 family 3 subfamily A member 4): biochemical pActivity 4.7
- DRD1 (dopamine receptor D1): biochemical pActivity 5.03
- DRD2 (dopamine receptor D2): biochemical pActivity 5.48
- DRD3 (dopamine receptor D3): biochemical pActivity 5.51
- FTL (ferritin light chain): biochemical pActivity 4.3
- HBB (hemoglobin subunit beta): biochemical pActivity 4.75
- HRH1 (histamine receptor H1): biochemical pActivity 5.35
- HSD17B10 (hydroxysteroid 17-beta dehydrogenase 10): biochemical pActivity 4.5
- HTR2B (5-hydroxytryptamine receptor 2B): cellular pActivity 4.62
- HTR2C (5-hydroxytryptamine receptor 2C): biochemical pActivity 5.72
- HTR3A (5-hydroxytryptamine receptor 3A): biochemical pActivity 5.48
- KCNH2 (potassium voltage-gated channel subfamily H member 2): biochemical pActivity 4.85
- KMT2A (lysine methyltransferase 2A): biochemical pActivity 4.53
- MAPK1 (mitogen-activated protein kinase 1): biochemical pActivity 4.6
- MAPT (microtubule associated protein tau): biochemical pActivity 5.4
- MEN1 (menin 1): biochemical pActivity 4.53
- OPRD1 (opioid receptor delta 1): biochemical pActivity 5.54
- OPRK1 (opioid receptor kappa 1): biochemical pActivity 5.48
- PDE3A (phosphodiesterase 3A): biochemical pActivity 4.67
- PDE4A (phosphodiesterase 4A): biochemical pActivity 4.65
- PDE4D (phosphodiesterase 4D): biochemical pActivity 4.85
- PTGS1 (prostaglandin-endoperoxide synthase 1): biochemical pActivity 4.6
- REP: biochemical pActivity 4.55; cellular pActivity 5.13
- SARM1 (sterile alpha and TIR motif containing 1): biochemical pActivity 4.16
- SCN10A (sodium voltage-gated channel alpha subunit 10): blocker; drug target
- SCN11A (sodium voltage-gated channel alpha subunit 11): blocker; drug target
- SCN1A (sodium voltage-gated channel alpha subunit 1): inhibitor
- SCN2A (sodium voltage-gated channel alpha subunit 2): blocker; drug target
- SCN3A (sodium voltage-gated channel alpha subunit 3): blocker; drug target
- SCN4A (sodium voltage-gated channel alpha subunit 4): blocker; drug target
- SCN5A (sodium voltage-gated channel alpha subunit 5): blocker; drug target
- SCN7A (sodium voltage-gated channel alpha subunit 7): blocker; drug target
- SCN8A (sodium voltage-gated channel alpha subunit 8): blocker; drug target
- SCN9A (sodium voltage-gated channel alpha subunit 9): blocker; drug target
- SLC6A2 (solute carrier family 6 member 2): biochemical pActivity 5.42
- SLC6A3 (solute carrier family 6 member 3): biochemical pActivity 5.33
- SMN1 (survival of motor neuron 1, telomeric): biochemical pActivity 4.5
- TBXA2R (thromboxane A2 receptor): cellular pActivity 4.55
- TSHR (thyroid stimulating hormone receptor): biochemical pActivity 4.9
